GO term: L-glutamate gamma-semialdehyde dehydrogenase (NAD+) activity
Species: Aspergillus nidulans FGSC A4
Database: Gene Ontology annotations
Description: L-glutamate 5-semialdehyde + NAD+ + H2O = L-glutamate + NADH + 2 H+.
Identifier: GO:0003842
Parent terms: is a aldehyde dehydrogenase (NAD+) activity
Aspect: molecular function
Evidence codes: IBA biological aspect of ancestor; IEA electronic annotation

Genes annotated directly (3):
- prnC (1-pyrroline-5-carboxylate dehydrogenase prnC): enables, IBA; IEA
- ANIA_06022 (uncharacterized protein): enables, IBA
- ANIA_09278 (uncharacterized protein): enables, IBA; IEA
